Disease: Permanent Neonatal Diabetes Mellitus 4
Species: Rattus norvegicus
Database: Rat Genome Database disease ontology annotations
Identifier: DOID:9004407
Synonyms: PNDM4
Parent terms: is a permanent neonatal diabetes mellitus
Evidence codes: ISO sequence orthology

Genes annotated directly (1):
- Ins2 (insulin 2): ISO from OMIM; ISO from ClinVar PMID:20133622
